Gene list: Tay Sachs disease
Species: Homo sapiens
Database: Enrichr library Rare Diseases GeneRIF Gene Lists
Set type: genes associated with a disease
Resource: https://www.ncbi.nlm.nih.gov/gene/about-generif

Genes (12):
APC, BRCA1, BRCA2, GBE1, GM2A, HEXA, HEXB, SMPD1, SNCA, SNCB, TBP, TFEB
